# bile acid metabolic process

Organism: Gallus gallus
Source: Gene Ontology annotations
Aspect: biological process
Evidence codes: IBA biological aspect of ancestor; IEA electronic annotation; ISS sequence or structural similarity

The chemical reactions and pathways involving bile acids, a group of steroid carboxylic acids occurring in bile, where they are present as the sodium salts of their amides with glycine or taurine.

Genes annotated directly (3):
- AMACR (alpha-methylacyl-CoA racemase): involved in, IBA; IEA
- SCP2 (sterol carrier protein 2): involved in, ISS
- SLC27A2 (solute carrier family 27 member 2): involved in, IBA

Genes annotated directly: involved in, IEA (4):
ABCB11, ACAA1, CYP7A1, GBA2

Further genes annotated to more specific terms (6):
ACKR2, ACOX2, AKR1D1, CYP27A1, CYP39A1, CYP7B1

Identifier: GO:0008206
Synonyms: bile acid metabolism
Parent terms: is a steroid metabolic process; is a monocarboxylic acid metabolic process
Child terms with annotated genes: bile acid biosynthetic process (8)
